GO term: positive regulation of mRNA processing
Species: Mus musculus
Database: Gene Ontology annotations
Description: Any process that activates or increases the frequency, rate or extent of mRNA processing.
Identifier: GO:0050685
Synonyms: up regulation of mRNA processing; up-regulation of mRNA processing; upregulation of mRNA processing
Parent terms: is a regulation of mRNA processing; is a positive regulation of mRNA metabolic process
Regulates: positively regulates mRNA processing
Child terms with annotated genes: positive regulation of mRNA 3'-end processing (5); positive regulation of mRNA splicing, via spliceosome (31)
Aspect: biological process
Evidence codes: ISO sequence orthology

Genes annotated directly (1):
- Adarb1 (adenosine deaminase, RNA-specific, B1): involved in, ISO

Further genes annotated to more specific terms (35):
Rps6kb1, Slirp, Snrnp70, Obi1, Hmx2, Dhx36, Tra2b, Zfp64, Ccnb1, Upf3a, Celf4, Ncbp1, Eif1, Rbmxl1, Prmt5, Upf1, Wdr77, Celf3, Clns1a, Snw1, Tra2a, Prdx6, Dazap1, Prdx6b, Eif4a3,
Hspa8, Exosc10, Cdc73, Slc39a5, Lmntd2, Prpf19, Ncbp2, Thrap3, Nup98, Upf3b
